PD052825
Homo sapiens, Probes & Drugs

Targets (6):
- LPAR1 (lysophosphatidic acid receptor 1): cellular pActivity 7.15
- LPAR2 (lysophosphatidic acid receptor 2): cellular pActivity 6.54
- LPAR3 (lysophosphatidic acid receptor 3): cellular pActivity 6.24
- LPAR4 (lysophosphatidic acid receptor 4): cellular pActivity 7.08
- LPAR5 (lysophosphatidic acid receptor 5): cellular pActivity 7.17
- LPAR6 (lysophosphatidic acid receptor 6): cellular pActivity 6.03
